# abnormality of the iris

Organism: Homo sapiens
Source: Harmonizome dataset GWASdb SNP-Phenotype Associations
Set type: phenotype
Association: gene-phenotype associations by manual GWAS curation
Measurement: genetic association by data aggregation from genome-wide association and other genetic association studies

An abnormality of the iris, which is the pigmented muscular tissue between the cornea and the lens, that is perforated by an opening called the pupil. (Human Phenotype Ontology, HP_0000525)

Genes (76):
- OCA2 (OCA2 melanosomal transmembrane protein)
- HERC2 (HECT and RLD domain containing E3 ubiquitin protein ligase 2)
- IFT54 (intraflagellar transport 54)
- SEMA3A (semaphorin 3A)
- HERC1 (HECT and RLD domain containing E3 ubiquitin protein ligase family member 1)
- MTG2 (mitochondrial ribosome associated GTPase 2)
- KDM7A (lysine demethylase 7A)
- NDST4 (N-deacetylase and N-sulfotransferase 4)
- PFKL (phosphofructokinase, liver type)
- RNASEL (ribonuclease L)
- TMEM45A (transmembrane protein 45A)
- ADAMTS5 (ADAM metallopeptidase with thrombospondin type 1 motif 5)
- CACNA1E (calcium voltage-gated channel subunit alpha1 E)
- GABRG3 (gamma-aminobutyric acid type A receptor subunit gamma3)
- DOCK2 (dedicator of cytokinesis 2)
- ODAD2 (outer dynein arm docking complex subunit 2)
- MEP1A (meprin A subunit alpha)
- KLHL3 (kelch like family member 3)
- RUFY3 (RUN and FYVE domain containing 3)
- ALDH2 (aldehyde dehydrogenase 2 family member)
- ZDHHC21 (zDHHC palmitoyltransferase 21)
- TRIM62 (tripartite motif containing 62)
- CNOT11 (CCR4-NOT transcription complex subunit 11)
- GNPTAB (N-acetylglucosamine-1-phosphate transferase subunits alpha and beta)
- CDK6 (cyclin dependent kinase 6)
- TANGO6 (transport and golgi organization 6 homolog)
- PDE3B (phosphodiesterase 3B)
- IVD (isovaleryl-CoA dehydrogenase)
- GUCA1C (guanylate cyclase activator 1C)
- COX6B1 (cytochrome c oxidase subunit 6B1)
- SCN9A (sodium voltage-gated channel alpha subunit 9)
- COPB1 (coat protein complex I subunit beta 1)
- ZNF704 (zinc finger protein 704)
- DDA1 (DET1 and DDB1 associated 1)
- NAA25 (N-alpha-acetyltransferase 25, NatB auxiliary subunit)
- MAP4K4 (mitogen-activated protein kinase kinase kinase kinase 4)
- PARL (presenilin associated rhomboid like)
- SASH1 (SAM and SH3 domain containing 1)
- ZNF30 (zinc finger protein 30)
- SPTA1 (spectrin alpha, erythrocytic 1)
- TCN2 (transcobalamin 2)
- ZNF792 (zinc finger protein 792)
- USO1 (USO1 vesicle transport factor)
- ERAL1 (Era like 12S mitochondrial rRNA chaperone 1)
- HEPHL1 (hephaestin like 1)
- ZC3H4 (zinc finger CCCH-type containing 4)
- GRSF1 (G-rich RNA sequence binding factor 1)
- ICA1L (islet cell autoantigen 1 like)
- HSPA8 (heat shock protein family A (Hsp70) member 8)
- ELOVL6 (ELOVL fatty acid elongase 6)
- RLF (RLF zinc finger)
- NAGA (alpha-N-acetylgalactosaminidase)
- CHLSN (cholesin)
- TBCD (tubulin folding cofactor D)
- USP44 (ubiquitin specific peptidase 44)
- ROCK1 (Rho associated coiled-coil containing protein kinase 1)
- C8orf34 (chromosome 8 open reading frame 34)
- STPG2 (sperm tail PG-rich repeat containing 2)
- ANPEP (alanyl aminopeptidase, membrane)
- SLC47A2 (solute carrier family 47 member 2)
- TRAF3IP2-AS1 (TRAF3IP2 antisense RNA 1)
- FAM222B (family with sequence similarity 222 member B)
- FAM117B (family with sequence similarity 117 member B)
- CRX (cone-rod homeobox)
- CELA3A (chymotrypsin like elastase 3A)
- BPTF (bromodomain PHD finger transcription factor)
- CCDC33 (coiled-coil domain containing 33)
- MRPL30 (mitochondrial ribosomal protein L30)
- TRAF4 (TNF receptor associated factor 4)
- CDKL2 (cyclin dependent kinase like 2)
- LIN7B (lin-7 cell polarity scaffold B)
- ANGEL2 (angel homolog 2)
- KNSTRN (kinetochore localized astrin (SPAG5) binding protein)
- DBF4 (DBF4-CDC7 kinase regulatory subunit)
- CEP192 (centrosomal protein 192)
- SLC25A40 (solute carrier family 25 member 40)

Link: http://jjwanglab.org/gwasdb/gwasdb2/gwasdb2/go_trait/HP:0000525
